# M15.22

Organism: Homo sapiens
Source: BloodGen3 blood transcription modules
Method: co-expression across 16 blood transcriptome conditions

Genes (42):
- ABI2 (abl interactor 2)
- ACACA (acetyl-CoA carboxylase alpha)
- ANKRD37 (ankyrin repeat domain 37)
- ARHGAP10 (Rho GTPase activating protein 10)
- CCDC107 (coiled-coil domain containing 107)
- CCT4 (chaperonin containing TCP1 subunit 4)
- CCT5 (chaperonin containing TCP1 subunit 5)
- CDC7 (cell division cycle 7)
- CEP104 (centrosomal protein 104)
- DSN1 (DSN1 component of MIS12 kinetochore complex)
- FAM135A (family with sequence similarity 135 member A)
- HAX1 (HCLS1 associated protein X-1)
- INVS (inversin)
- LOC653147
- HS.126889
- MPLKIP (M-phase specific PLK1 interacting protein)
- MRPL35 (mitochondrial ribosomal protein L35)
- MYL5 (myosin light chain 5)
- NARS2 (asparaginyl-tRNA synthetase 2, mitochondrial)
- NDUFAF5 (NADH:ubiquinone oxidoreductase complex assembly factor 5)
- NDUFAF6 (NADH:ubiquinone oxidoreductase complex assembly factor 6)
- NTAQ1 (N-terminal glutamine amidase 1)
- PAQR3 (progestin and adipoQ receptor family member 3)
- PIN4 (peptidylprolyl cis/trans isomerase, NIMA-interacting 4)
- PNO1 (partner of NOB1 homolog)
- POLDIP2 (DNA polymerase delta interacting protein 2)
- PUS7L (pseudouridine synthase 7 like)
- RBM28 (RNA binding motif protein 28)
- RFX7 (regulatory factor X7)
- SFPQ (splicing factor proline and glutamine rich)
- THAP1 (THAP domain containing 1)
- TMEM64 (transmembrane protein 64)
- TRDMT1 (tRNA aspartic acid methyltransferase 1)
- USP13 (ubiquitin specific peptidase 13)
- YAE1 (YAE1 maturation factor of ABCE1)
- YES1 (YES proto-oncogene 1, Src family tyrosine kinase)
- ZCRB1 (zinc finger CCHC-type and RNA binding motif containing 1)
- ZNF140 (zinc finger protein 140)
- ZNF383 (zinc finger protein 383)
- ZNF430 (zinc finger protein 430)
- ZNF680 (zinc finger protein 680)
- ZNF684 (zinc finger protein 684)

Module aggregate: A6
